# regulation of DNA-binding transcription factor activity (GO:0051090)

Organism: Danio rerio
Source: FishEnrichr library GO Biological Process GeneRIF
Set type: genes linked to the term through PubMed papers that mention both

Genes (9):
- wnt8a (wingless-type MMTV integration site family, member 8a)
- wwtr1 (WW domain containing transcription regulator 1)
- lbx2 (ladybird homeobox 2)
- hif1ab (hypoxia inducible factor 1 subunit alpha b)
- yap1 (Yes1 associated transcriptional regulator)
- epas1b (endothelial PAS domain protein 1b)
- tet1 (tet methylcytosine dioxygenase 1)
- gfi1b (growth factor independent 1B transcriptional repressor)
- shha (sonic hedgehog signaling molecule a)
